Organism: Caenorhabditis elegans
Source: WormEnrichr library PPI Hubs BioGRID 2018
Set type: interaction partners of the named gene

Genes (12):
- ddo-3 (D-aspartate oxidase 3)
- slfl-5 (Tr-type G domain-containing protein)
- gei-4 (BZIP domain-containing protein)
- dpff-1 (Zinc finger protein dpff-1)
- cnt-2 (Arf-GAP with ANK repeat and PH domain-containing protein cnt-2)
- atf-2 (Transcription factor atf-2)
- nhr-69 (Nuclear hormone receptor family member nhr-69)
- pha-4 (Defective pharyngeal development protein 4)
- klp-7 (Kinesin-like protein)
- mdf-2 (HORMA domain-containing protein;Mitotic spindle assembly checkpoint protein MAD2A)
- ZK849.1 (PDZ domain-containing protein)
- nhr-91 (Nuclear hormone receptor family member nhr-91)

Gene list: tag-260
